Gene set: PMC7181746-41467 2020 15886 MOESM8 ESM.xlsx-Patient 11 CCF-Affected Genes PITX1
Species: Homo sapiens
Database: Enrichr library Rummagene transcription factors
Study: PMC7181746
Set type: gene sets mined from supplementary tables of open-access papers
Resource: https://rummagene.com/

Genes (186):
ABCA5, ADAM29, ADGRV1, AGTPBP1, ALDH1L2, AMOTL1, ANKRD2, ANO3, AOX1, ARHGAP15, ASCL2, ATP6V1A, ATP8A1, ATP8A2, BMPER, BSPH1, BTBD3, CABP5, CACNA1C, CARS1, CCDC63, CCIN, CD209, CDH12, CEP295,
CGAS, CHST13, CNTNAP5, COL22A1, COL6A3, COPS2, CPNE8, CRYZL1, CSMD2, CSN1S1, CST9, CST9L, CST9LP1, CUBN, DCAF17, DDX4, DENND4A, DIAPH1, DNAH14, DNAH8, DPP10, DSCC1, DYNC1I1, DYNC2H1, DZIP3,
EAPP, ECSIT, EFHC1, ELAC2, ERBB4, EXOC1, FAM228A, FBLIM1, FCRL3, FCRL5, FREM2, FXR1, GABRA1, GFPT2, GNAI3, GRIA4, HACD3, HERC1, HMX2, HNRNPU, HNRNPUL2, HSD17B3, HSPB8, HYKK, IKZF1,
INTS2, ITGAM, ITIH4, IVL, JMJD1C, KCNJ2, KCNQ3, KCNQ5, KCNT2, KCNU1, KIF21A, KIF23, KIF3C, KRT25, KSR2, LIPT2, LNPK, LRP1B, LRRC30, LYST, MAD1L1, MAPKAPK2, MAST2, MEF2C, MFN1,
MORC1, MUC16, MYBPC3, MYLK, MYRF, N4BP1, NAPG, NDUFA7, NEK1, NEK11, NELL2, NLRP2, NLRP7, NRP1, NYAP1, OCA2, OTOGL, PAM, PCCB, PCNT, PCSK5, PDK4, PIK3C2B, PIK3C3, PKN2,
PM20D2, POLA2, POLR3B, PPFIBP1, PPL, PPP1R16B, PRDM11, PREX2, PRRC2C, PRSS12, RAB36, RETN, RGS22, RP1, RREB1, RSPH1, S1PR4, SACK1B, SASH1, SCN2B, SERPINA6, SFT2D1, SHPRH, SLC28A1, SLC4A1,
SLC4A10, SLC5A1, SLC6A19, SPATS1, SSH2, STARD5, STARD7, STMP1, SYNE1, SYT15, SYT15B, TBC1D22A, TBX2, TCF7L2, TDRD12, TENT4B, TESPA1, THBS1, TLE4, TLK1, TMEM132B, TMEM255B, TP53, TRA2A, TTN,
TYW1, TYW1B, UBR4, UBR5, UNC13A, UNC13C, VWA8, WASF1, ZDHHC17, ZFP2, ZFYVE9
